# TG(20:4(8Z,11Z,14Z,17Z)/18:3(9Z,12Z,15Z)/o-18:0)

Organism: Homo sapiens
Source: Harmonizome dataset HMDB Metabolites of Enzymes
Set type: metabolite
Association: protein-metabolite associations by manual literature curation
Measurement: association by literature curation

Genes (34):
APOA5, MTTP, PNLIPRP1, MOGAT2, MOGAT1, CD36, CES1, CEL, CPT1B, CPT1A, LPL, LIPA, CETP, LIPG, LIPF, APOC3, P4HB, SLC27A1, PNLIP, LIPE, APOA4, PNLIPRP2, CPT2, MOGAT3, APOE,
PNPLA3, DGAT2, APOB, MGLL, DGAT1, APOA1, PNPLA4, PLB1, LIPC

Link: http://www.hmdb.ca/metabolites/HMDB55655
